SOX12 (SRY-box transcription factor 12)
Homo sapiens, ChEA3 tissue library, innate immunity

Content: genes co-expressed with the factor in samples of this tissue

Co-expressed genes (300):
CTXN1, PODXL2, CRMP1, GRIK5, ZNF853, CACNG4, B4GALNT4, ATP1A3, MEX3A, APLP1, CORO2B, DPYSL5, SALL2, MAGED4, MAPK8IP1, B4GAT1, SBK1, FEZ1, NFIX, LRRC4B, PDZD4, POU3F3, NR2F2, GNAO1, MLLT11,
STMN3, CNTFR, DAB2IP, ATCAY, JPH4, ADGRB2, CLIP3, MAGED4B, ZNF423, CASTOR3P, RAB3A, CPE, NSG2, KCNQ2, SV2A, TMEM59L, CACNG7, PIP4K2B, ATAT1, DPYSL4, EFNB3, LMTK3, NDRG4, DBN1, SLC22A17,
GOLGA2P7, CCDC184, RAB6B, STMN2, MCF2L, MLC1, TUBB2B, FGF11, SGCE, NCAN, CLSTN1, NLGN2, ARHGEF25, FAM171A1, DNER, IGFBP2, SOBP, APBA2, MAPT, DCLK2, ARHGAP33, FAM171A2, MAGEF1, PALM, SHC3,
NLGN3, NRXN2, CACNA1C, IRX2, RGMB, SOX2, FMN2, ADCYAP1, CNIH2, ARHGAP35, ABCA3, OLFM1, MEGF8, TCAF1, DOK4, RCOR2, PSIP1, KIF3C, BEX1, HTATSF1, LYPD1, SMARCC2, SNAP91, SLAIN1, ADGRL1,
FHL1, BOC, AGAP1, NAP1L3, CADM4, CDH4, PRR36, NKAIN1, CALB2, ZIC4, MORN4, IGDCC4, MTSS2, CERS1, JAM2, ZIC1, USP22, MAP9, CBX1, STMN4, PCGF2, PCDHGB6, SEMA6A, PNMA8A, NYAP1,
GNG3, NUDT11, SEMA6D, SYT11, PCSK1N, BRSK2, RBFOX2, RGMA, OBSL1, PRRC2B, KIF26B, NREP, REEP1, ST8SIA2, CTNNA2, POU4F1, AUTS2, TCEAL2, PAM, PTPRD, L1CAM, SEPTIN3, SMIM10L2A, GPM6A, SYT13,
NTM, TUB, DPP10, NUDT3, DPYSL3, NDN, NXPH4, NPAS3, SCD5, VAT1L, INA, CLSTN3, NOVA1, CD24, PGAP4, MAST1, PTPRN2, VANGL2, MAGED1, KLHDC8A, TFAP2B, ARK2C, GPRASP2, RGS8, CTNND2,
NMNAT2, SNCAIP, BEX3, ENO2, TMEM35A, STX1B, PSD2, GRIA1, BRSK1, KIF1A, BCL9, MAPK10, SNAP25, IL17RD, KIF5A, MAP6, DDAH1, TUSC3, MTA1, RND2, ISLR2, DAB1, SCHIP1, TUBB4A, TSPAN7,
RFX4, SEPTIN5, CBLN1, FRRS1L, ZIC2, CACHD1, NCAM2, TMEM132C, MOXD1, CSPG5, PKIA, NGRN, NLGN4X, IRX1, KIAA0408, LRRN1, MPP2, KLC1, PDZRN3, NRCAM, ADCY5, TSPAN11, CHST10, RCN2, SDK1,
PPP2R2B, GDPD2, IFT140, PAX3, RP11-382A20.3, DZIP1, CDH2, ABI2, PJA1, BCHE, B3GAT1, LDB2, SCG2, PHF14, HMGN1, EN1, ANK2, SIX2, TTC3, DDR1, APC2, UBE2QL1, ZNF536, TMEM178A, GYG2,
WASF1, GPC2, TRIM9, KAZN, NFATC4, PARD3, SPTBN1, PLXNB3, GPRC5B, SOX1, SEMA5B, CEND1, GPM6B, NFASC, SLC17A6, GPRASP1, DLG3, SHROOM2, LMX1B, TUBB3, ADGRA3, DENND2B, KIAA1549L, ACSS3, CRB2,
CPLX2, ZFYVE9, GOLGA2P10, TMTC4, GNG2, ZNF521, CDK5R1, NAPB, LLGL1, MYH10, PFN2, KIAA1549, TCEAL4, DLG5, CHD3, FABP7, PSRC1, CHD5, SCN3B, GDAP1L1, ELAVL4, SORBS1, NOVA2, LHFPL4, PIANP
